Hcfc1 (host cell factor C1) (part 3 of 4)
Mus musculus, TFLink, small- and large-scale evidence

Targets, continued:
Mrpl32, Mrpl33, Mrpl34, Mrpl35, Mrpl36, Mrpl37, Mrpl38, Mrpl39, Mrpl40, Mrpl41, Mrpl42, Mrpl43, Mrpl44, Mrpl45, Mrpl46, Mrpl48, Mrpl49, Mrpl50, Mrpl51, Mrpl52, Mrpl53, Mrpl54, Mrpl55, Mrpl57, Mrpl58,
Mrpl9, Mrps10, Mrps11, Mrps12, Mrps14, Mrps15, Mrps16, Mrps17, Mrps18a, Mrps18b, Mrps18c, Mrps2, Mrps21, Mrps22, Mrps23, Mrps24, Mrps25, Mrps26, Mrps27, Mrps28, Mrps30, Mrps31, Mrps33, Mrps34, Mrps35,
Mrps5, Mrps6, Mrps7, Mrps9, Mrrf, Mrs2, Mrtfa, Mrtfb, Mrto4, Ms4a4c, Msantd2, Msantd3, Msh2, Msh3, Msh4, Msh5, Msh6, Msi1, Msi2, Msl1, Msl2, Msl3, Msl3l2, Msmo1, Msr1,
Msrb1, Msrb2, Msrb3, Mst1r, Msto1, Msx1, Mt1, Mt2, Mta1, Mta2, Mta3, Mtap, Mtarc2, Mtbp, Mtch1, Mtch2, Mtcl1, Mtco2, Mtcp1, Mtdh, Mterf1a, Mterf2, Mterf3, Mterf4, Mtf1,
Mtf2, Mtfmt, Mtfp1, Mtfr1, Mtfr1l, Mtfr2, Mtg1, Mtg2, Mthfd1, Mthfd1l, Mthfd2, Mthfr, Mthfsd, Mtif2, Mtif3, Mtln, Mtm1, Mtmr1, Mtmr10, Mtmr12, Mtmr14, Mtmr2, Mtmr3, Mtmr4, Mtmr6,
Mtmr7, Mtmr9, Mtnap1, Mtnd2, Mtnd6, Mto1, Mtor, Mtpap, Mtpn, Mtr, Mtres1, Mtrex, Mtrf1, Mtrf1l, Mtrr, Mtss1, Mttp, Mturn, Mtus1, Mtus2, Mtx1, Mtx2, Mtx3, Muc1, Mul1,
Mus81, Mutyh, Mvb12a, Mvd, Mvk, Mvp, Mx1, Mx2, Mxd1, Mxd3, Mxd4, Mxi1, Mxra7, Myadm, Myb, Mybbp1a, Mybl2, Myc, Mycbp, Mycbp2, Mycl, Mycn, Myd88, Mydgf, Myef2,
Myg1, Myh10, Myh7b, Myh9, Myl12a, Myl12b, Myl4, Myl6, Myl6b, Mylip, Mylk3, Mynn, Myo10, Myo15b, Myo18a, Myo19, Myo1b, Myo1c, Myo1d, Myo1e, Myo1f, Myo1g, Myo5a, Myo6, Myo7a,
Myo9a, Myo9b, Myorg, Mypop, Myrf, Mysm1, Mzb1, Mzf1, Mzt1, Mzt2, N4bp1, N4bp2, N4bp2l1, N4bp2l2, N4bp3, Naa10, Naa12, Naa15, Naa16, Naa20, Naa25, Naa30, Naa35, Naa38, Naa40,
Naa50, Naa60, Naa80, Nab1, Nab2, Nabp1, Nabp2, Nacc1, Nacc2, Nadk, Nadk2, Nadsyn1, Nae1, Naf1, Nagk, Naglu, Nagpa, Naip2, Naip5, Naip6, Nampt, Nanos1, Nanp, Nans, Nap1l1,
Nap1l4, Napa, Napb, Napepld, Napg, Narf, Nars1, Nars2, Nasp, Nat10, Nat2, Nat8f1, Nat8l, Nat9, Natd1, Nav2, Naxd, Naxe, Nbas, Nbdy, Nbea, Nbeal1, Nbeal2, Nbl1, Nbn,
Nbr1, Ncam1, Ncapd2, Ncapg, Ncapg2, Ncaph, Ncaph2, Ncbp1, Ncbp2, Ncbp2as2, Ncbp3, Ncdn, Nceh1, Ncf1, Ncf2, Ncf4, Nck1, Nckap1, Nckap1l, Nckap5l, Nckipsd, Ncln, Ncoa1, Ncoa2, Ncoa4,
Ncoa5, Ncoa6, Ncoa7, Ncor2, Ncs1, Ncstn, Ndc1, Ndc80, Nde1, Ndel1, Ndfip2, Ndor1, Ndrg1, Ndrg2, Ndrg3, Ndst1, Ndufa1, Ndufa10, Ndufa11, Ndufa12, Ndufa13, Ndufa2, Ndufa3, Ndufa5, Ndufa6,
Ndufa7, Ndufa8, Ndufa9, Ndufab1, Ndufaf1, Ndufaf2, Ndufaf3, Ndufaf4, Ndufaf5, Ndufaf6, Ndufaf7, Ndufaf8, Ndufb10, Ndufb2, Ndufb3, Ndufb4, Ndufb5, Ndufb6, Ndufb7, Ndufb8, Ndufb9, Ndufc1, Ndufc2, Ndufs1, Ndufs2,
Ndufs3, Ndufs4, Ndufs5, Ndufs6, Ndufs7, Ndufs8, Ndufv1, Ndufv2, Ndufv3, Nebl, Necab2, Necap1, Necap2, Nectin1, Nectin2, Nedd1, Nedd4, Nedd4l, Nedd8, Nedd9, Neil1, Neil2, Nek1, Nek11, Nek2,
Nek4, Nek6, Nek7, Nek8, Nek9, Nelfa, Nelfb, Nelfcd, Nelfe, Nell2, Nemf, Nemp1, Nemp2, Net1, Neu1, Neu3, Neurl1a, Neurl2, Neurl4, Nexn, Nf1, Nf2, Nfam1, Nfat5, Nfatc2ip,
Nfatc3, Nfe2l1, Nfe2l2, Nfia, Nfib, Nfic, Nfkb1, Nfkb2, Nfkbia, Nfkbib, Nfkbid, Nfkbie, Nfkbil1, Nfkbiz, Nfrkb, Nfs1, Nfu1, Nfx1, Nfxl1, Nfya, Nfyb, Nfyc, Ngdn, Ngly1, Ngrn,
Nherf1, Nhlrc3, Nhp2, Nhsl2, Niban2, Nicn1, Nif3l1, Nifk, Nin, Ninj1, Ninj2, Ninl, Nip7, Nipa2, Nipal3, Nipbl, Nipsnap1, Nipsnap2, Nipsnap3b, Nisch, Nit1, Nit2, Nkain4, Nkap, Nkapd1,
Nkapl, Nkd1, Nkd2, Nkiras1, Nkiras2, Nkrf, Nktr, Nkx2-2, Nle1, Nlgn2, Nlk, Nln, Nlrp10, Nlrp1a, Nlrp1b, Nlrp3, Nlrx1, Nmbr, Nmd3, Nme1, Nme2, Nme3, Nme4, Nme5, Nme6,
Nme7, Nme8, Nmi, Nmnat1, Nmnat3, Nmral1, Nmrk1, Nmt1, Nmt2, Nnt, Noa1, Noazfp, Nob1, Noc2l, Noc3l, Noc4l, Noct, Nod1, Nol10, Nol11, Nol12, Nol6, Nol7, Nol8, Nol9,
Nolc1, Nom1, Nomo1, Nono, Nop10, Nop14, Nop16, Nop2, Nop53, Nop56, Nop58, Nop9, Nopchap1, Nos1ap, Nos2, Nos3, Nosip, Notch1, Notum, Nova1, Nox4, Noxa1, Noxo1, Npas2, Npat,
Npc1, Npc2, Npcd, Npdc1, Npepps, Npff, Nphp1, Nphp4, Nphs2, Npl, Nploc4, Npm1, Npm3, Npnt, Npr1, Nprl2, Nprl3, Nptn, Nptx1, Nr1d1, Nr1d2, Nr1h2, Nr1h3, Nr2c1, Nr2c2,
Nr2c2ap, Nr2f1, Nr2f6, Nr3c2, Nr4a1, Nr4a2, Nr4a3, Nr5a1, Nr5a2, Nr6a1, Nradd, Nrarp, Nras, Nrbf2, Nrbp1, Nrdc, Nrde2, Nrf1, Nrip1, Nrip3, Nrm, Nrn1, Nrp2, Nrros, Nrtn,
Nrxn2, Nsa2, Nsd2, Nsd3, Nsdhl, Nsf, Nsfl1c, Nsl1, Nsmce1, Nsmce2, Nsmce3, Nsmce4a, Nsmf, Nsrp1, Nsun2, Nsun3, Nsun4, Nsun5, Nsun6, Nt5c, Nt5c1a, Nt5c2, Nt5c3, Nt5c3b, Nt5dc1,
Nt5dc3, Nt5e, Nt5m, Ntan1, Ntaq1, Ntf5, Nthl1, Ntm, Ntmt1, Ntn3, Ntng2, Ntpcr, Ntrk1, Ntrk2, Nuak2, Nub1, Nubp1, Nubp2, Nubpl, Nucb1, Nucks1, Nucleolin, Nudc, Nudcd2, Nudcd3,
Nudt1, Nudt12, Nudt13, Nudt14, Nudt16, Nudt16l1, Nudt17, Nudt18, Nudt19, Nudt2, Nudt21, Nudt22, Nudt3, Nudt4, Nudt5, Nudt6, Nudt7, Nudt8, Nudt9, Nuf2, Nufip1, Nufip2, Numb, Numbl, Nup107,
Nup133, Nup153, Nup155, Nup188, Nup205, Nup210, Nup214, Nup35, Nup37, Nup42, Nup43, Nup50, Nup54, Nup58, Nup85, Nup88, Nup93, Nupr1, Nupr2, Nus1, Nusap1, Nutf2, Nutm1, Nvl, Nxf1,
Nxn, Nxpe3, Nxpe5, Nxph3, Nxph4, Nxt1, Nxt2, Nyap1, Oaf, Oard1, Oas1b, Oas1c, Oas3, Oasl1, Oasl2, Oat, Oaz1, Oaz2, Obi1, Obsl1, Ocel1, Ociad1, Ocln, Odad1, Odad3,
Odad4, Odc1, Odf2, Odf2l, Odr4, Ofd1, Oga, Ogdh, Ogdhl, Ogfod1, Ogfod2, Ogfod3, Ogfr, Ogfrl1, Ogg1, Ogt, Oip5, Oit3, Ola1, Olfm1, Olfml2a, Olfml2b, Oma1, Onecut1, Oosp1,
Opa1, Opa3, Ophn1, Oplah, Opn3, Oprd1, Oprl1, Optn, Or51r1, Or6d12, Orai1, Orai2, Orai3, Orc1, Orc2, Orc3, Orc4, Orc5, Orc6, Ormdl1, Ormdl2, Ormdl3, Os9, Osbp, Osbpl10,
Osbpl11, Osbpl1a, Osbpl2, Osbpl3, Osbpl6, Osbpl7, Osbpl8, Osbpl9, Oscp1, Oser1, Osgep, Osgepl1, Osgin1, Osgin2, Osm, Osmr, Ost4, Ostc, Ostf1, Ostm1, Otos, Otub1, Otub2, Otud1, Otud3,
Otud4, Otud5, Otud6b, Otud7a, Otud7b, Otulin, Otx1, Ovca2, Oxa1l, Oxct1, Oxct2b, Oxld1, Oxnad1, Oxr1, Oxsm, Oxsr1, P2rx1, P2rx3, P2rx4, P2rx5, P2ry1, P2ry14, P2ry2, P2ry6, P3h1,
P3h2, P4ha1, P4ha2, P4hb, P4htm, Pa2g4, Pabir1, Pabir2, Pabpc1, Pabpc4, Pabpc6, Pabpn1, Pacc1, Pacrg, Pacrgl, Pacs1, Pacs2, Pacsin1, Pacsin2, Pacsin3, Padi3, Paf1, Pafah1b1, Pafah1b2, Pafah1b3,
Pafah2, Pag1, Pagr1a, Pagr1b, Paics, Paip1, Paip2, Paip2b, Pak1, Pak1ip1, Pak2, Pak4, Pakap, Palb2, Palld, Palm, Palm3, Pals1, Pam, Pam16, Pan2, Pan3, Pank1, Pank2, Pank3,
Pank4, Panx1, Paox, Papola, Papolg, Papss1, Paqr3, Paqr4, Paqr7, Paqr8, Pard3, Pard3b, Pard6a, Pard6b, Parg, Park7, Parl, Parm1, Parn, Parp10, Parp11, Parp12, Parp2, Parp3, Parp4,
Parp6, Parp8, Parp9, Parpbp, Pars2, Parvg, Pask, Pate2, Patj, Patl1, Patz1, Pax2, Pax5, Pax6, Paxbp1, Paxip1, Paxx, Pbdc1, Pbk, Pbld1, Pbld2, Pbrm1, Pbx2, Pbx3, Pbx4,
Pbxip1, Pcbd2, Pcbp1, Pcbp2, Pcbp3, Pcbp4, Pcca, Pccb, Pcdh1, Pcdh17, Pcdh7, Pcdhga8, Pcdhgc4, Pced1a, Pced1b, Pcf11, Pcgf1, Pcgf2, Pcgf3, Pcgf5, Pcgf6, Pcid2, Pcif1, Pck2, Pclo,
Pcm1, Pcmt1, Pcmtd1, Pcmtd2, Pcna, Pcnp, Pcnt, Pcnx1, Pcnx3, Pcnx4, Pcsk4, Pcsk5, Pcsk7, Pctp, Pcx, Pcyox1, Pcyox1l, Pcyt1a, Pcyt2, Pdap1, Pdcd10, Pdcd11, Pdcd2, Pdcd2l, Pdcd4,
Pdcd5, Pdcd6, Pdcd6ip, Pdcd7, Pdcl, Pdcl3, Pde10a, Pde12, Pde1c, Pde4a, Pde4d, Pde4dip, Pde5a, Pde6d, Pde7a, Pde7b, Pde8a, Pde8b, Pdf, Pdgfa, Pdgfb, Pdgfc, Pdgfra, Pdha1, Pdhb,
Pdhx, Pdia2, Pdia3, Pdia4, Pdia5, Pdia6, Pdik1l, Pdk1, Pdk2, Pdk3, Pdlim2, Pdlim5, Pdlim7, Pdp1, Pdp2, Pdpk1, Pdpr, Pdrg1, Pds5a, Pds5b, Pdss1, Pdss2, Pdxdc1, Pdxk, Pdxp,
Pdzd11, Pdzd8, Pdzd9, Pdzrn3, Pea15a, Peak1, Pear1, Pebp1, Pecam1, Pecr, Peds1, Pef1, Peg12, Peg3, Peli1, Pelo, Pelp1, Pemt, Penk, Pepd, Per1, Per2, Per3, Perp, Pes1,
Pet100, Pet117, Pex1, Pex10, Pex11a, Pex11b, Pex11g, Pex12, Pex13, Pex14, Pex16, Pex19, Pex26, Pex3, Pex5, Pex6, Pex7, Pf4, Pfas, Pfdn1, Pfdn2, Pfdn4, Pfdn5, Pfdn6, Pfkfb1,
Pfkfb2, Pfkfb3, Pfkfb4, Pfkl, Pfkm, Pfkp, Pfn1, Pfn2, Pfn4, Pgam1, Pgam5, Pgap1, Pgap2, Pgap3, Pgap6, Pgbd1, Pgbd5, Pgd, Pgghg, Pggt1b, Pgk1, Pgls, Pglyrp2, Pgm1, Pgm2l1,
Pgm3, Pgm5, Pgp, Pgpep1, Pgrmc1, Pgrmc2, Pgs1, Phactr2, Phactr4, Phax, Phb1, Phb2, Phc2, Phc3, Pheta1, Phf1, Phf10, Phf11, Phf11a, Phf11b, Phf12, Phf13, Phf14, Phf19, Phf2,
Phf20, Phf20l1, Phf21a, Phf21b, Phf23, Phf24, Phf3, Phf5a, Phf6, Phf7, Phf8, Phip, Phka1, Phka2, Phkb, Phkg2, Phlda2, Phlda3, Phldb1, Phldb2, Phldb3, Phlpp1, Phlpp2, Phospho1, Phospho2,
Phox2a, Phpt1, Phrf1, Phtf1, Phtf2, Phyh, Phyhipl, Phykpl, Pi4k2a, Pi4k2b, Pi4ka, Pi4kb, Pias1, Pias2, Pias3, Pias4, Pibf1, Picalm, Pick1, Pid1, Pidd1, Pierce2, Piezo1, Piezo2, Pif1,
Piga, Pigb, Pigc, Pigf, Pigg, Pigh, Pigk, Pigl, Pigm, Pign, Pigo, Pigp, Pigq, Pigs, Pigt, Pigu, Pigv, Pigw, Pigx, Pigyl, Pigz, Pih1d1, Pih1d2, Pik3c2a, Pik3c2b,
Pik3c3, Pik3ca, Pik3cb, Pik3cd, Pik3cg, Pik3ip1, Pik3r1, Pik3r2, Pik3r3, Pik3r4, Pik3r5, Pik3r6, Pikfyve, Pim2, Pim3, Pimreg, Pin1, Pin4, Pink1, Pinlyp, Pinx1, Pip4k2a, Pip4k2b, Pip4k2c, Pip4p1,
Pip4p2, Pip5k1a, Pip5k1c, Pisd, Pithd1, Pitpna, Pitpnb, Pitpnc1, Pitpnm1, Pitpnm2, Pitrm1, Pitx1, Pja1, Pja2, Pkd1, Pkd1l3, Pkd2l2, Pkdcc, Pkib, Pkig, Pklr, Pkm, Pkmyt1, Pkn1, Pkn2,
Pkn3, Pknox1, Pknox2, Pkp2, Pkp3, Pla2g12a, Pla2g12b, Pla2g15, Pla2g5, Pla2g6, Plaa, Plaat3, Plaat5, Plag1, Plagl2, Plbd2, Plcb2, Plcb3, Plcb4, Plcd3, Plcg1, Plcg2, Plcl2, Plcxd2, Pld1,
Pld2, Pld3, Pld4, Pld6, Plec, Plek, Plek2, Plekha1, Plekha2, Plekha3, Plekha4, Plekha7, Plekha8, Plekhb1, Plekhb2, Plekhf1, Plekhf2, Plekhg2, Plekhg3, Plekhg4, Plekhh1, Plekhh2, Plekhh3, Plekhj1, Plekhm1,
Plekhm2, Plekhm3, Plekho1, Plekho2, Plgrkt, Plin2, Plin3, Plin5, Plk1, Plk2, Plk3, Plk4, Plk5, Plod1, Plod2, Plod3, Plp2, Plpbp, Plpp1, Plpp2, Plpp5, Plpp6, Plpp7, Plppr2, Plppr3,
Plppr4, Plrg1, Pls1, Pls3, Plscr1, Plscr2, Plscr3, Pltp, Plxna1, Plxna2, Plxna3, Plxnb1, Plxnc1, Pm20d2, Pmaip1, Pml, Pmm1, Pmm2, Pmp22, Pmpca, Pmpcb, Pms1, Pms2, Pmvk, Pnisr,
Pnkd, Pnkp, Pnn, Pno1, Pnp, Pnpla2, Pnpla3, Pnpla6, Pnpla7, Pnpla8, Pnpo, Pnpt1, Pnrc1, Pnrc2, Poc1a, Poc1b, Poc5, Podn, Pofut1, Pofut2, Pofut4, Pogk, Poglut1, Poglut2, Poglut3,
Pogz, Pola1, Pola2, Polb, Pold1, Pold2, Pold3, Pold4, Poldip2, Poldip3, Pole, Pole2, Pole3, Pole4, Polg, Polg2, Polh, Poli, Polk, Poll, Polm, Poln, Polq, Polr1a, Polr1b,
Polr1c, Polr1d, Polr1e, Polr1f, Polr1g, Polr1h, Polr1has, Polr2a, Polr2b, Polr2c, Polr2d, Polr2e, Polr2f, Polr2g, Polr2h, Polr2i, Polr2j, Polr2k, Polr2l, Polr2m, Polr3a, Polr3b, Polr3c, Polr3d, Polr3e,
Polr3f, Polr3g, Polr3gl, Polr3h, Polr3k, Polrmt, Pom121, Pom121l2, Pomgnt1, Pomgnt2, Pomk, Pomp, Pomt1, Pomt2, Pon2, Pop1, Pop4, Pop5, Pop7, Popdc3, Por, Porcn, Pot1a, Pot1b, Pou2af3,
Pou2f1, Pou2f2, Pou4f1, Pou5f1, Pou6f1, Ppa1, Ppa2, Ppan, Ppara, Ppard, Ppat, Ppcdc, Ppcs, Ppdpf, Ppef2, Ppfia1, Ppfia3, Ppfibp1, Ppfibp2, Pphln1, Ppia, Ppib, Ppic, Ppid, Ppie,
Ppif, Ppig, Ppih, Ppil1, Ppil2, Ppil3, Ppil4, Ppil6, Ppip5k1, Ppl, Ppm1a, Ppm1b, Ppm1d, Ppm1e, Ppm1f, Ppm1g, Ppm1j, Ppm1k, Ppm1l, Ppm1m, Ppme1, Ppox, Ppp1ca, Ppp1cb, Ppp1cc,
Ppp1r10, Ppp1r11, Ppp1r12a, Ppp1r12b, Ppp1r12c, Ppp1r13b, Ppp1r13l, Ppp1r14a, Ppp1r14b, Ppp1r14bl, Ppp1r15a, Ppp1r15b, Ppp1r16a, Ppp1r16b, Ppp1r18, Ppp1r1a, Ppp1r2, Ppp1r21, Ppp1r26, Ppp1r35, Ppp1r36dn, Ppp1r37, Ppp1r3c, Ppp1r3e, Ppp1r3f,
Ppp1r7, Ppp1r8, Ppp1r9a, Ppp1r9b, Ppp2ca, Ppp2cb, Ppp2r1a, Ppp2r1b, Ppp2r2a, Ppp2r2b, Ppp2r2d, Ppp2r3a, Ppp2r3c, Ppp2r3d, Ppp2r5a, Ppp2r5b, Ppp2r5c, Ppp2r5d, Ppp2r5e, Ppp3ca, Ppp3cb, Ppp3cc, Ppp3r1, Ppp4c, Ppp4r1,
Ppp4r2, Ppp4r3a, Ppp4r3b, Ppp5c, Ppp6c, Ppp6r1, Ppp6r3, Pprc1, Ppt1, Ppt2, Pptc7, Ppwd1, Pqbp1, Pradc1, Praf2, Prag1, Pramel12, Prc1, Prcc, Prcp, Prdm1, Prdm10, Prdm11, Prdm15, Prdm16,
Prdm2, Prdm4, Prdm9, Prdx1, Prdx2, Prdx3, Prdx4, Prdx5, Prdx6, Preb, Prelid1, Prelid2, Prelid3b, Prep, Prepl, Prex1, Prex2, Prickle1, Prickle4, Prim1, Prim2, Prima1, Primpol, Prkaa1, Prkaa2,
Prkab1, Prkab2, Prkaca, Prkacb, Prkag1, Prkag2, Prkar1a, Prkar1b, Prkar2a, Prkar2b, Prkca, Prkcb, Prkce, Prkch, Prkci, Prkcsh, Prkcz, Prkd2, Prkd3, Prkdc, Prkn, Prkrip1, Prkx, Prmt2, Prmt3,
Prmt5, Prmt6, Prmt7, Prmt9, Prnd, Prob1, Prodh, Prorp, Prorsd1, Pros1, Proser1, Proser2, Proser3, Prpf18, Prpf19, Prpf3, Prpf31, Prpf38a, Prpf38b, Prpf39, Prpf4, Prpf40a, Prpf40b, Prpf4b, Prpf6,
Prpf8, Prps1, Prps1l3, Prpsap1, Prpsap2, Prr11, Prr12, Prr13, Prr14, Prr14l, Prr16, Prr23a1, Prr23a2, Prr3, Prrc1, Prrc2a, Prrc2c, Prrg1, Prrg2, Prrg4, Prrt1b, Prss12, Prss16, Prss36, Prss41,
Prss48, Prss50, Prtn3, Prune1, Prxl2a, Prxl2b, Prxl2c, Psap, Psat1, Psd, Psd2, Psd3, Psd4, Psen1, Psen2, Psenen, Psg16, Psip1, Pskh1, Psma1, Psma2, Psma3, Psma4, Psma5, Psma6,
Psma7, Psmb1, Psmb2, Psmb3, Psmb4, Psmb5, Psmb6, Psmb7, Psmb8, Psmb9, Psmc1, Psmc2, Psmc3, Psmc3ip, Psmc4, Psmc5, Psmc6, Psmd1, Psmd10, Psmd11, Psmd12, Psmd13, Psmd14, Psmd2, Psmd3,
Psmd4, Psmd5, Psmd6, Psmd7, Psmd8, Psmd9, Psme1, Psme2, Psme3, Psme3ip1, Psme4, Psmf1, Psmg1, Psmg2, Psmg3, Psmg4, Pspc1, Psph, Psrc1, Pstk, Ptbp1, Ptbp2, Ptbp3, Ptcd1, Ptcd2,
Ptcd3, Ptch1, Ptchd3, Ptdss1, Ptdss2, Pten, Pter, Ptges, Ptges2, Ptges3, Ptges3l, Ptgfrn, Ptgis, Ptgr2, Ptgr3, Ptgs2, Pthlh, Ptk2, Ptk2b, Ptma, Ptms, Ptov1, Ptp4a1, Ptp4a2, Ptpa,
Ptpdc1, Ptpn1, Ptpn11, Ptpn12, Ptpn14, Ptpn18, Ptpn2, Ptpn20, Ptpn21, Ptpn22, Ptpn23, Ptpn3, Ptpn4, Ptpn6, Ptpn7, Ptpn9, Ptpra, Ptprc, Ptprcap, Ptpre, Ptprj, Ptprk, Ptprm, Ptprn, Ptprn2,
Ptpro, Ptprr, Ptprs, Ptpru, Ptrh1, Ptrh2, Ptrhd1, Pts, Pttg1, Pttg1ip, Puf60, Pum1, Pum2, Pum3, Pura, Purb, Purg, Pus1, Pus10, Pus3, Pus7, Pus7l, Pusl1, Pvalb, Pvr,
Pwp1, Pwp2, Pwwp2a, Pwwp2b, Pwwp3a, Pxk, Pxmp2, Pxmp4, Pxn, Pxylp1, Pycard, Pycr1, Pycr2, Pycr3, Pygb, Pygl, Pygo2, Pym1, Pyroxd1, Pyurf, Qars1, Qdpr, Qki, Qpctl, Qrich1,
Qrsl1, Qser1, Qsox1, Qtgal, Qtman, Qtrt1, Qtrt2, R3hcc1, R3hcc1l, R3hdm1, R3hdm2, R3hdm4, Rab10, Rab11a, Rab11b, Rab11fip1, Rab11fip2, Rab11fip3, Rab11fip4, Rab12, Rab13, Rab14, Rab15, Rab18, Rab1a,
Rab1b, Rab20, Rab21, Rab22a, Rab23, Rab24, Rab25, Rab27a, Rab28, Rab29, Rab2a, Rab2b, Rab30, Rab31, Rab32, Rab33b, Rab34, Rab35, Rab37, Rab38, Rab39a, Rab3a, Rab3c, Rab3d, Rab3gap1,
Rab3gap2, Rab3il1, Rab3ip, Rab40b, Rab40c, Rab43, Rab4a, Rab4b, Rab5a, Rab5b, Rab5c, Rab5if, Rab6a, Rab6b, Rab7, Rab8a, Rab8b, Rab9, Rabac1, Rabep1, Rabep2, Rabepk, Rabgap1, Rabgap1l, Rabgef1,
Rabggta, Rabggtb, Rabif, Rabl2, Rabl3, Rabl6, Rac1, Rac2, Rac3, Racgap1, Rack1, Rad1, Rad17, Rad18, Rad21, Rad23a, Rad23b, Rad50, Rad51, Rad51ap1, Rad51b, Rad51c, Rad51d, Rad52, Rad54b,
Rad54l, Rad54l2, Rad9a, Rad9b, Radil, Rae1, Raet1e, Raf1, Rai1, Rai14, Rala, Ralb, Ralbp1, Ralgapa1, Ralgapa2, Ralgapb, Ralgds, Ralgps1, Ralgps2, Raly, Ramac, Ramacl, Ramp1, Ran, Ranbp1,
Ranbp10, Ranbp17, Ranbp2, Ranbp3, Ranbp6, Ranbp9, Rangap1, Rangrf, Rap1a, Rap1b, Rap1gap, Rap1gds1, Rap2a, Rap2c, Rapgef1, Rapgef2, Rapgef3, Rapgef6, Rapgefl1, Rara, Rarg, Rars1, Rars2, Rasa1, Rasa2,
Rasa3, Rasa4, Rasal1, Rasal2, Rasal3, Rasd1, Rasd2, Rasef, Rasgef1b, Rasgrf1, Rasgrp1, Rasgrp2, Rasgrp4, Rasl10a, Rasl11a, Rassf1, Rassf2, Rassf3, Rassf5, Rassf6, Rassf7, Rassf8, Raver1, Raver2, Rb1,
Rb1cc1, Rbak, Rbbp4, Rbbp5, Rbbp6, Rbbp7, Rbbp9, Rbck1, Rbfa, Rbfox3, Rbis, Rbks, Rbl1, Rbl2, Rbm10, Rbm11, Rbm12, Rbm12b1, Rbm12b2, Rbm14, Rbm15, Rbm15b, Rbm17, Rbm18, Rbm19,
Rbm22, Rbm25, Rbm26, Rbm27, Rbm3, Rbm33, Rbm34, Rbm38, Rbm39, Rbm4, Rbm41, Rbm42, Rbm43, Rbm45, Rbm47, Rbm48, Rbm4b, Rbm5, Rbm6, Rbm7, Rbm8a, Rbms1, Rbms2, Rbmx, Rbmx2,
Rbmxl1, Rbmxl2, Rbp4, Rbpj, Rbpjl, Rbpms, Rbpms2, Rbsn, Rbx1, Rc3h1, Rc3h2, Rcan1, Rcan2, Rcan3, Rcbtb1, Rcbtb2, Rcc1, Rcc1l, Rcc2, Rccd1, Rce1, Rchy1, Rcl1, Rcn2, Rcn3,
Rcor1, Rcor2, Rcor3, Rcsd1, Rdh10, Rdh11, Rdh12, Rdh13, Rdh14, Rdh5, Rdm1, Rdx, Rec114, Recql, Recql4, Recql5, Reep2, Reep3, Reep4, Reep5, Reep6, Rela, Relb, Relch, Rell1,
Rell2, Relt, Repin1, Reps1, Rer1, Rere, Rerg, Resf1, Rest, Retreg1, Retreg2, Retreg3, Retsat, Rev1, Rev3l, Rex1bd, Rexo1, Rexo2, Rexo4, Rexo5, Rfc1, Rfc2, Rfc3, Rfc4, Rfc5,
Rfesd, Rffl, Rfk, Rfng, Rft1, Rftn1, Rfwd3, Rfx1, Rfx2, Rfx3, Rfx5, Rfx7, Rfxank, Rfxap, Rgcc, Rgl1, Rgl2, Rgma, Rgmb, Rgp1, Rgs1, Rgs10, Rgs11, Rgs14, Rgs18,
Rgs19, Rgs2, Rgs6, Rgs9, Rgs9bp, Rhbdd1, Rhbdd2, Rhbdd3, Rhbdf1, Rhbdf2, Rhbdl3, Rheb, Rhebl1, Rhno1, Rhoa, Rhob, Rhobtb1, Rhobtb2, Rhoc, Rhof, Rhog, Rhoh, Rhoj, Rhoq, Rhot1,
Rhot2, Rhou, Rhov, Rhox13, Rhpn2, Ribc1, Ribc2, Ric1, Ric8a, Ric8b, Rictor, Rida, Rif1, Rigi, Riiad1, Rilp, Rilpl2, Rimkla, Rims3, Rin2, Rin3, Ring1, Rinl, Rint1, Riok1,
Riok2, Riok3, Riox1, Riox2, Ripk1, Ripk3, Ripk4, Ripor2, Ripply3, Rit1, Rita1, Rlf, Rlim, Rmc1, Rmdn1, Rmdn3, Rmi1, Rmi2, Rmnd1, Rmnd5a, Rmnd5b, Rmp64, Rnaseh1, Rnaseh2a, Rnaseh2b,
Rnaseh2c, Rnasek, Rnasel, Rnaset2a, Rnaset2b, Rnd1, Rnd2, Rnd3, Rnf10, Rnf103, Rnf11, Rnf111, Rnf113a1, Rnf113a2, Rnf114, Rnf115, Rnf121, Rnf123, Rnf126, Rnf128, Rnf13, Rnf130, Rnf135, Rnf139, Rnf14,
Rnf141, Rnf144a, Rnf144b, Rnf145, Rnf146, Rnf149, Rnf157, Rnf166, Rnf167, Rnf168, Rnf169, Rnf17, Rnf170, Rnf181, Rnf182, Rnf185, Rnf187, Rnf19b, Rnf2, Rnf20, Rnf207, Rnf213, Rnf214, Rnf215, Rnf216,
Rnf217, Rnf220, Rnf24, Rnf25, Rnf26, Rnf31, Rnf34, Rnf38, Rnf39, Rnf4, Rnf40, Rnf41, Rnf43, Rnf44, Rnf5, Rnf6, Rnf7, Rnf8, Rnft1, Rnft2, Rngtt, Rnls, Rnmt, Rnpc3, Rnpep,
Rnpepl1, Rnps1, Ro60, Robo2, Robo3, Rock1, Rock2, Rogdi, Rom1, Romo1, Ropn1l, Ror1, Ror2, Rora, Rp2, Rp9, Rpa1, Rpa3, Rpain, Rpap1, Rpap2, Rpap3, Rpe, Rpf1, Rpf2,
Rpgr, Rpgrip1l, Rph3a, Rpia, Rpl10, Rpl10a, Rpl11, Rpl12, Rpl13, Rpl13a, Rpl14, Rpl15, Rpl17, Rpl18, Rpl18a, Rpl19, Rpl21, Rpl22, Rpl22l1, Rpl23, Rpl23a, Rpl24, Rpl26, Rpl27, Rpl27a,
Rpl28, Rpl29, Rpl3, Rpl30, Rpl31, Rpl32, Rpl34, Rpl35, Rpl35a, Rpl36, Rpl36a, Rpl37, Rpl37a, Rpl38, Rpl39, Rpl4, Rpl41, Rpl5, Rpl6, Rpl7, Rpl7a, Rpl7l1, Rpl8, Rpl9, Rplp0,
Rplp1, Rplp2, Rpn1, Rpn2, Rpp14, Rpp21, Rpp25, Rpp25l, Rpp30, Rpp38, Rprd1a, Rprd1b, Rprd2, Rps10, Rps11, Rps12, Rps13, Rps14, Rps15, Rps15a, Rps16, Rps17, Rps18, Rps19, Rps19bp1,
Rps2, Rps20, Rps21, Rps23, Rps24, Rps25, Rps26, Rps27, Rps27a, Rps27l, Rps28, Rps29, Rps3, Rps3a1, Rps4x, Rps5, Rps6, Rps6ka1, Rps6ka2, Rps6ka3, Rps6ka5, Rps6kb1, Rps6kb2, Rps6kc1, Rps7,
Rps8, Rps9, Rpsa, Rptor, Rpusd1, Rpusd2, Rpusd3, Rpusd4, Rrad, Rraga, Rragc, Rragd, Rras, Rras2, Rrbp1, Rreb1, Rrm1, Rrm2, Rrm2b, Rrn3, Rrp1, Rrp12, Rrp15, Rrp1b, Rrp36,
Rrp7a, Rrp8, Rrp9, Rrs1, Rsad1, Rsad2, Rsbn1, Rsbn1l, Rsf1, Rsl1, Rsl1d1, Rsl24d1, Rsph1, Rsph3b, Rsph6a, Rsph9, Rspry1, Rsrc1, Rsrc2, Rsrp1, Rsu1, Rtbdn, Rtca, Rtcb, Rtel1,
Rtf1, Rtf2, Rtkn, Rtkn2, Rtl6, Rtn1, Rtn3, Rtn4, Rtn4ip1, Rtn4rl1, Rtn4rl2, Rtraf, Rttn, Rubcn, Rubcnl, Rufy1, Rufy2, Rufy3, Rundc1, Rundc3a, Runx1t1, Rusc1, Rusc2, Rusf1, Ruvbl1,
Ruvbl2, Rwdd1, Rwdd2a, Rwdd2b, Rwdd3, Rwdd4a, Rxra, Rxrb, Rxrg, Rxylt1, Rybp, Ryk, Ryr2, Ryr3, S100a1, S100a10, S100a8, S100pbp, S1pr2, Saal1, Sac3d1, Sack1b, Sack1d, Sack1g, Sack1h,
Sacm1l, Sacs, Sae1, Safb, Safb2, Sall4, Samd1, Samd10, Samd12, Samd13, Samd14, Samd15, Samd4, Samd8, Samd9l, Samhd1, Samm50, Samsn1, Samtor, Sanbr, Sap30, Sap30bp, Sap30l, Sapcd2, Sar1a,
Sar1b, Saraf, Sarm1, Sarnp, Sars1, Sars2, Sart1, Sart3, Sash3, Sass6, Sat1, Satb1, Satb2, Sav1, Saxo2, Saxo6, Saysd1, Sbds, Sbf1, Sbk1, Sbk2, Sbno1, Sbno2, Sbspon, Sc5d,
Scaf1, Scaf11, Scaf4, Scaf8, Scamp1, Scamp2, Scamp3, Scamp4, Scamp5, Scap, Scara3, Scarb1, Scarb2, Sccpdh, Scfd1, Scfd2, Scg3, Scg5, Scgb1c1, Schip1, Scimp, Sclt1, Scly, Scml4, Scn2a,
Scnm1, Sco1, Sco2, Scoc, Scp2, Scpep1, Scrib, Scrn3, Scrt1, Scube2, Scube3, Scyl1, Scyl2, Scyl3, Sdad1, Sdc1, Sdc4, Sdcbp, Sdccag8, Sde2, Sdf2, Sdf2l1, Sdf4, Sdha, Sdhaf2,
Sdhaf3, Sdhaf4, Sdhb, Sdhc, Sdhd, Sdk1, Sdr39u1, Sdr42e1, Sec11a, Sec11c, Sec13, Sec14l1, Sec14l2, Sec16a, Sec16b, Sec22a, Sec22b, Sec22c, Sec23a, Sec23b, Sec23ip, Sec24a, Sec24b, Sec24c, Sec24d,
Sec31a, Sec61a1, Sec61a2, Sec61b, Sec61g, Sec62, Sec63, Secisbp2, Secisbp2l, Seh1l, Sel1l, Selenbp1, Selenof, Selenoh, Selenoi, Selenok, Selenom, Selenoo, Selenop, Selenos, Selenot, Selenow, Selplg, Sem1, Sema3b,
Sema3f, Sema4a, Sema4b, Sema4c, Sema4d, Sema5b, Sema6a, Sema6b, Sema6c, Sema6d, Senp1, Senp2, Senp3, Senp5, Senp6, Senp7, Senp8, Sephs1, Sephs2, Sepsecs, Septin1, Septin10, Septin11, Septin2, Septin6,
Septin7, Septin8, Septin9, Serac1, Serbp1, Serf2, Sergef, Serhl, Serinc1, Serinc3, Serinc4, Serinc5, Serp1, Serpina3f, Serpinb1a, Serpinb6a, Serpinb9, Serpinb9b, Serpinf1, Serping1, Serpini1, Sertad1, Sertad2, Sertad3, Sertm1,
Sesn1, Sesn2, Sesn3, Sestd1, Set, Setbp1, Setd1a, Setd1b, Setd2, Setd3, Setd5, Setd6, Setd7, Setdb2, Setmar, Setx, Sez6l2, Sf1, Sf3a1, Sf3a2, Sf3a3, Sf3b1, Sf3b2, Sf3b3, Sf3b4,
Sf3b6, Sfi1, Sfmbt1, Sfpq, Sfr1, Sfswap, Sft2d1, Sft2d2, Sfxn2, Sfxn4, Sfxn5, Sgcb, Sgcd, Sgce, Sgf29, Sgip1, Sgk1, Sgk3, Sgms1, Sgms2, Sgo1, Sgo2, Sgpl1, Sgpp2, Sgsh,
Sgsm1, Sgsm2, Sgsm3, Sgta, Sgtb, Sh2b1, Sh2b2, Sh2b3, Sh2d2a, Sh2d3c, Sh2d5, Sh3bgrl, Sh3bgrl2, Sh3bgrl3, Sh3bp1, Sh3bp2, Sh3bp4, Sh3bp5, Sh3bp5l, Sh3gl1, Sh3gl2, Sh3glb1, Sh3glb2, Sh3pxd2a, Sh3rf1,
Sh3yl1, Shank2, Sharpin, Shb, Shc1, Shcbp1, Shf, Shfl, Shisa4, Shisa5, Shisa6, Shisa7, Shkbp1, Shld1, Shld2, Shmt1, Shmt2, Shoc2, Shox2, Shpk, Shprh, Shq1, Siae, Siah1a, Siah1b,
Siah2, Sidt2, Sigmar1, Sik1, Sik2, Sik3, Sike1, Sil1, Sim1, Simc1, Sin3a, Sin3b, Sinhcaf, Sipa1l1, Sipa1l3, Sir2l1, Siral2, Sirpa, Sirpb1b, Sirt1, Sirt2, Sirt3, Sirt4, Sirt6, Sirt7
